PMC8563320-noab102 Suppl Supplementary Table S2.Xlsx-Top 30 Common DEG-PIT-1 Lineage IRF6
Homo sapiens, Enrichr library Rummagene transcription factors

Study: PMC8563320
Set type: gene sets mined from supplementary tables of open-access papers
Resource: https://rummagene.com/

Genes (32):
- BCAT1 (branched chain amino acid transaminase 1)
- TMEM45A (transmembrane protein 45A)
- TMEM208 (transmembrane protein 208)
- FAM24A (family with sequence similarity 24 member A)
- RABAC1 (Rab acceptor 1)
- CBLN1 (cerebellin 1 precursor)
- FAM24B (family with sequence similarity 24 member B)
- POU1F1 (POU class 1 homeobox 1)
- SRPRB (SRP receptor subunit beta)
- ENPP1 (ectonucleotide pyrophosphatase/phosphodiesterase 1)
- CSH2 (chorionic somatomammotropin hormone 2)
- FAM114A1 (family with sequence similarity 114 member A1)
- HEPACAM2 (HEPACAM family member 2)
- DLK1 (delta like non-canonical Notch ligand 1)
- CHGB (chromogranin B)
- OTOS (otospiralin)
- PRLR (prolactin receptor)
- THY1 (Thy-1 cell surface antigen)
- KDELR3 (KDEL endoplasmic reticulum protein retention receptor 3)
- GH2 (growth hormone 2)
- CSHL1 (chorionic somatomammotropin hormone like 1)
- PRDX4 (peroxiredoxin 4)
- GH1 (growth hormone 1)
- HTATSF1 (HIV-1 Tat specific factor 1)
- TIMP4 (TIMP metallopeptidase inhibitor 4)
- B2M (beta-2-microglobulin)
- FKBP11 (FKBP prolyl isomerase 11)
- FNDC9 (fibronectin type III domain containing 9)
- CSH1 (chorionic somatomammotropin hormone 1)
- GHRHR (growth hormone releasing hormone receptor)
- CPE (carboxypeptidase E)
- PKIB (cAMP-dependent protein kinase inhibitor beta)
